# PMC10474740__F3

Organism: Homo sapiens
Source: Harmonizome dataset PFOCR Pathway Figure Associations 2024
Set type: pathway
Association: protein-pathway associations extracted from figures in published literature
Measurement: association by literature curation

Angiogenesis modulated by CD93 and its natural ligands IGFBP7 and MMRN2: a new target to facilitate solid tumor therapy by vasculature normalization (Pathway Figure Optical Character Recognition, )

Genes (11):
- CDH1 (cadherin 1)
- SRC (SRC proto-oncogene, non-receptor tyrosine kinase)
- RHOA (ras homolog family member A)
- CD93 (CD93 molecule)
- RAC1 (Rac family small GTPase 1)
- IGFBP7 (insulin like growth factor binding protein 7)
- RAB5C (RAB5C, member RAS oncogene family)
- MMRN2 (multimerin 2)
- CDC42 (cell division cycle 42)
- CRK (CRK proto-oncogene, adaptor protein)
- PAK2 (p21 (RAC1) activated kinase 2)

Study: PMC10474740
Link: https://pfocr.wikipathways.org/figures/PMC10474740__F3.html
